Gene list: COP9 signalosome complex (Gps1, Cops1, Cops2, Cops3, Cops4, Cops5, Cops6, Cops7a, Cops7b, Cops8)
Species: Homo sapiens
Database: Harmonizome dataset CORUM Protein Complexes
Link: http://mips.helmholtz-muenchen.de/genre/proj/corum/complexdetails.html?id=40
Set type: protein complex
Association: protein-protein complex associations from curated complexes
Measurement: association by literature curation

Genes (8):
- COPS3 (COP9 signalosome subunit 3)
- COPS4 (COP9 signalosome subunit 4)
- COPS5 (COP9 signalosome subunit 5)
- COPS6 (COP9 signalosome subunit 6)
- COPS7A (COP9 signalosome subunit 7A)
- COPS7B (COP9 signalosome subunit 7B)
- COPS8 (COP9 signalosome subunit 8)
- GPS1 (G protein pathway suppressor 1)
